# plk1

Organism: Homo sapiens
Source: Harmonizome dataset Phosphosite Textmining Biological Term Annotations
Set type: biological term
Association: protein-biological term associations by occurrence of biological term in abstracts of publications describing phosphosite on protein
Measurement: association by text-mining

polo-like kinase 1.  (NCBI Entrez Gene Database, 5347)

Genes (106):
- RIOK2 (RIO kinase 2)
- RACGAP1 (Rac GTPase activating protein 1)
- TSC1 (TSC complex subunit 1)
- TRIOBP (TRIO and F-actin binding protein)
- YWHAE (tyrosine 3-monooxygenase/tryptophan 5-monooxygenase activation protein epsilon)
- CDC20 (cell division cycle 20)
- BRF1 (BRF1 general transcription factor IIIB subunit)
- MPLKIP (M-phase specific PLK1 interacting protein)
- BRCA2 (BRCA2 DNA repair associated)
- ECT2 (epithelial cell transforming 2)
- CLASP2 (cytoplasmic linker associated protein 2)
- NUDC (nuclear distribution C, dynein complex regulator)
- PKMYT1 (protein kinase, membrane associated tyrosine/threonine 1)
- STK3 (serine/threonine kinase 3)
- ANAPC1 (anaphase promoting complex subunit 1)
- DYNC1I2 (dynein cytoplasmic 1 intermediate chain 2)
- IKBKB (inhibitor of nuclear factor kappa B kinase subunit beta)
- CALU (calumenin)
- SNCB (synuclein beta)
- CDC25C (cell division cycle 25C)
- NEK9 (NIMA related kinase 9)
- CTNNB1 (catenin beta 1)
- BORA (BORA aurora kinase A activator)
- KIF11 (kinesin family member 11)
- NPM1 (nucleophosmin 1)
- CDCA5 (cell division cycle associated 5)
- HSF1 (heat shock transcription factor 1)
- TEX14 (testis expressed 14, intercellular bridge forming factor)
- GTSE1 (G2 and S-phase expressed 1)
- WEE1 (WEE1 G2 checkpoint kinase)
- PLEKHG6 (pleckstrin homology and RhoGEF domain containing G6)
- CEP55 (centrosomal protein 55)
- BUB1B (BUB1 mitotic checkpoint serine/threonine kinase B)
- DVL2 (dishevelled segment polarity protein 2)
- BIRC5 (baculoviral IAP repeat containing 5)
- RAN (RAN, member RAS oncogene family)
- CEP250 (centrosomal protein 250)
- PRC1 (protein regulator of cytokinesis 1)
- ATM (ATM serine/threonine kinase)
- KIF23 (kinesin family member 23)
- DCTN1 (dynactin subunit 1)
- ERCC6L (ERCC excision repair 6 like DNA helicase)
- INCENP (inner centromere protein)
- ORC2 (origin recognition complex subunit 2)
- SVIL (supervillin)
- YY1 (YY1 transcription factor)
- TP73 (tumor protein p73)
- MAP9 (microtubule associated protein 9)
- VIM (vimentin)
- SNCA (synuclein alpha)
- PTPN2 (protein tyrosine phosphatase non-receptor type 2)
- TP53 (tumor protein p53)
- PCNT (pericentrin)
- TNKS (tankyrase)
- NCAPD3 (non-SMC condensin II complex subunit D3)
- RPS6KB1 (ribosomal protein S6 kinase B1)
- ODF2 (outer dense fiber of sperm tails 2)
- CDC6 (cell division cycle 6)
- HSP90AB1 (heat shock protein 90 alpha family class B member 1)
- ATXN10 (ataxin 10)
- FADD (Fas associated via death domain)
- RAD51 (RAD51 recombinase)
- CDK1 (cyclin dependent kinase 1)
- ILF3 (interleukin enhancer binding factor 3)
- DCTN6 (dynactin subunit 6)
- SUGT1 (SGT1 assembly cochaperone of MIS12 kinetochore complex)
- BUB1 (BUB1 mitotic checkpoint serine/threonine kinase)
- EIF4EBP1 (eukaryotic translation initiation factor 4E binding protein 1)
- CNTROB (centrobin, centriole duplication and spindle assembly protein)
- MAD1L1 (mitotic arrest deficient 1 like 1)
- KIZ (kizuna centrosomal protein)
- PSRC1 (proline and serine rich coiled-coil 1)
- PLK1 (polo like kinase 1)
- FOXM1 (forkhead box M1)
- PINX1 (PIN2 (TERF1) interacting telomerase inhibitor 1)
- CENPA (centromere protein A)
- RPS6 (ribosomal protein S6)
- AXIN1 (axin 1)
- SPAG5 (sperm associated antigen 5)
- KAT7 (lysine acetyltransferase 7)
- PITPNM1 (phosphatidylinositol transfer protein membrane associated 1)
- PIN1 (peptidylprolyl cis/trans isomerase, NIMA-interacting 1)
- PRKAA1 (protein kinase AMP-activated catalytic subunit alpha 1)
- NEDD1 (NEDD1 gamma-tubulin ring complex targeting factor)
- PTPN1 (protein tyrosine phosphatase non-receptor type 1)
- H3C1 (H3 clustered histone 1)
- TP53BP1 (tumor protein p53 binding protein 1)
- GORASP1 (golgi reassembly stacking protein 1)
- TOP2A (DNA topoisomerase II alpha)
- CENPU (centromere protein U)
- CLSPN (claspin)
- CCNB1 (cyclin B1)
- TERF1 (telomeric repeat binding factor 1)
- MAVS (mitochondrial antiviral signaling protein)
- CCNT1 (cyclin T1)
- FBXO5 (F-box protein 5)
- SGO1 (shugoshin 1)
- NINL (ninein like)
- CHEK2 (checkpoint kinase 2)
- NFKBIA (NFKB inhibitor alpha)
- MDM2 (MDM2 proto-oncogene)
- PPP1R12A (protein phosphatase 1 regulatory subunit 12A)
- RAF1 (Raf-1 proto-oncogene, serine/threonine kinase)
- OPTN (optineurin)
- CLIP1 (CAP-Gly domain containing linker protein 1)
- TOPORS (TOP1 binding arginine/serine rich protein, E3 ubiquitin ligase)
